GO term: positive regulation of T-helper 1 type immune response
Species: Rattus norvegicus
Database: Gene Ontology annotations
Description: Any process that activates or increases the frequency, rate, or extent of a T-helper 1 type immune response.
Identifier: GO:0002827
Synonyms: up regulation of T-helper 1 type immune response; up-regulation of T-helper 1 type immune response; upregulation of T-helper 1 type immune response
Parent terms: is a positive regulation of adaptive immune response based on somatic recombination of immune receptors built from immunoglobulin superfamily domains; is a regulation of T-helper 1 type immune response
Regulates: positively regulates T-helper 1 type immune response
Child terms with annotated genes: positive regulation of T-helper 1 cell cytokine production (8)
Aspect: biological process
Evidence codes: IBA biological aspect of ancestor; IEA electronic annotation; ISO sequence orthology; ISS sequence or structural similarity

Genes annotated directly (10):
- Ccr2 (C-C motif chemokine receptor 2): involved in, ISS; ISO
- Il12b (interleukin 12B): involved in, IEA; ISO
- Il12rb1 (interleukin 12 receptor subunit beta 1): involved in, ISO
- Il23a (interleukin 23 subunit alpha): involved in, IBA; IEA; ISO
- Il23r (interleukin 23 receptor): involved in, ISO
- Il27ra (interleukin 27 receptor subunit alpha): acts upstream of or within, ISO
- Nlrp10 (NLR family, pyrin domain containing 10): involved in, IEA; ISO
- Pla2g4a (phospholipase A2 group 4A): involved in, ISO
- Ripk2 (receptor-interacting serine-threonine kinase 2): acts upstream of or within, ISO
- Slc11a1 (solute carrier family 11 member 1): acts upstream of or within, ISO

Further genes annotated to more specific terms (8):
Il1r1 Il1b Il18r1 Xcl1 Slamf1 Tbx21 Arid5a Il18
